microRNA set: alpha-2A adrenergic receptor binding (GO:0031694)
Species: Rattus norvegicus
Database: miEAA, GO Annotations indirect mature

microRNAs (1):
rno-miR-30e-5p
